heart valve development
Sus scrofa, Gene Ontology annotations

The progression of a heart valve over time, from its formation to the mature structure. A heart valve is a structure that restricts the flow of blood to different regions of the heart and forms from an endocardial cushion.

Identifier: GO:0003170
Synonyms: cardiac valve development
Parent terms: is a animal gross anatomical part developmental process; part of heart development
Child terms with annotated genes: atrioventricular valve development (15); sinoatrial valve development (2); coronary sinus valve development (1); heart valve morphogenesis (33); semi-lunar valve development (30); cell proliferation involved in heart valve development (1)
Aspect: biological process
Evidence codes: IEA electronic annotation; ISS sequence or structural similarity

Genes annotated directly (1):
- SOX9 (SRY-box transcription factor 9): involved in, IEA; ISS

Further genes annotated to more specific terms (36):
- ADAMTS19 (ADAM metallopeptidase with thrombospondin type 1 motif 19)
- APLNR (apelin receptor)
- DLL4 (delta like canonical Notch ligand 4)
- SMAD6 (SMAD family member 6)
- HEY2 (hes related family bHLH transcription factor with YRPW motif 2)
- ROCK2 (Rho associated coiled-coil containing protein kinase 2)
- SLIT2 (slit guidance ligand 2)
- ROBO2 (roundabout guidance receptor 2)
- GATA3 (GATA binding protein 3)
- TNFRSF1A (TNF receptor superfamily member 1A)
- GATA4 (GATA binding protein 4)
- CDH11 (cadherin 11)
- GATA5 (GATA binding protein 5)
- RB1 (RB transcriptional corepressor 1)
- MEF2C (myocyte enhancer factor 2C)
- GJA5 (gap junction protein alpha 5)
- ELN (elastin)
- SHOX2 (SHOX homeobox 2)
- TWIST1 (twist family bHLH transcription factor 1)
- SMAD2 (SMAD family member 2)
- NOTCH1 (notch receptor 1)
- RHOA (ras homolog family member A)
- ADAMTS5 (ADAM metallopeptidase with thrombospondin type 1 motif 5)
- TBX20 (T-box transcription factor 20)
- HEYL (hes related family bHLH transcription factor with YRPW motif like)
- EMILIN1 (elastin microfibril interfacer 1)
- TIE1 (tyrosine kinase with immunoglobulin like and EGF like domains 1)
- TGFB1 (transforming growth factor beta 1)
- STRA6 (signaling receptor and transporter of retinol STRA6)
- TNFRSF1B (TNF receptor superfamily member 1B)
- JAG1 (jagged canonical Notch ligand 1)
- SOX4 (SRY-box transcription factor 4)
- SMAD4 (SMAD family member 4)
- SLIT3 (slit guidance ligand 3)
- ZFPM1 (zinc finger protein, FOG family member 1)
- DCHS1 (dachsous cadherin-related 1)
